GTF2A1 (general transcription factor IIA subunit 1)
Homo sapiens, TFLink, small- and large-scale evidence

Targets (1):
- TBP (TATA-box binding protein)
